# FucR/ExuR iModulon

Organism: Escherichia coli K-12 MG1655
Source: iModulonDB, dataset precise815
Method: independent component analysis of an RNA expression compendium
Expression variance explained: 0.19%

Member genes:
- yagE (b0268): CP4-6 prophage; putative 2-keto-3-deoxygluconate aldolase [Amino acid transport and metabolism]
- yagF (b0269): CP4-6 prophage; D-xylonate dehydratase [Amino acid transport and metabolism]
- kilR (b1352): Rac prophage; inhibitor of FtsZ, killing protein [Function unknown]
- uxaB (b1521): tagaturonate reductase [Carbohydrate transport and metabolism]
- yeiQ (b2172): putative dehydrogenase, NAD-dependent [Carbohydrate transport and metabolism]
- fucO (b2799): L-1,2-propanediol oxidoreductase [Energy production and conversion]
- fucA (b2800): L-fuculose-phosphate aldolase [Carbohydrate transport and metabolism]
- fucP (b2801): L-fucose:H(+) symporter [Inorganic ion transport and metabolism]
- fucI (b2802): L-fucose isomerase [Carbohydrate transport and metabolism]
- fucK (b2803): L-fuculokinase [Nucleotide transport and metabolism]
- fucU (b2804): L-fucose mutarotase [Carbohydrate transport and metabolism]
- yqhD (b3011): NADPH-dependent aldehyde reductase YqhD [Energy production and conversion]
- uxaA (b3091): D-altronate dehydratase [Carbohydrate transport and metabolism]
- uxaC (b3092): D-glucoronate/D-galacturonate isomerase [Carbohydrate transport and metabolism]
- exuT (b3093): hexuronate transporter [Inorganic ion transport and metabolism]

Regulator: FucR or ExuR
Category: Carbon Metabolism
Overlap with the known regulon: precision 67%, recall 62%
